Organism: Homo sapiens
Source: Harmonizome dataset COMPARTMENTS Curated Protein Localization Evidence Scores
Set type: cellular component
Association: protein-cellular component associations by integrating evidence from manual literature curation
Measurement: association by literature curation

Genes (1):
PI4K2A

Gene list: other organism presynaptic membrane
A presynaptic membrane that is part of another organism, i.e. a secondary organism with which the first organism is interacting. A presynaptic membrane is specialized area of membrane of the axon terminal that faces the plasma membrane of the neuron or muscle fiber with which the axon terminal establishes a synaptic junction; many synaptic junctions exhibit structural presynaptic characteristics, such as conical, electron-dense internal protrusions, that distinguish it from the remainder of the axon plasma membrane. (Gene Ontology, GO_0072556)
